response to cAMP
Macaca mulatta, Gene Ontology annotations

Any process that results in a change in state or activity of a cell or an organism (in terms of movement, secretion, enzyme production, gene expression, etc.) as a result of a cAMP (cyclic AMP, adenosine 3',5'-cyclophosphate) stimulus.

Identifier: GO:0051591
Synonyms: response to 3',5' cAMP; response to 3',5'-cAMP; response to adenosine 3',5'-cyclophosphate; response to cyclic AMP
Parent terms: is a response to purine-containing compound; is a response to organophosphorus; is a response to oxygen-containing compound
Child terms with annotated genes: cellular response to cAMP (29)
Aspect: biological process
Evidence codes: IEA electronic annotation

Genes annotated directly: involved in, IEA (6):
- DGKQ (diacylglycerol kinase theta)
- DUOX2 (dual oxidase 2)
- PER1 (period circadian regulator 1)
- NDUFS4 (NADH:ubiquinone oxidoreductase subunit S4)
- DUOX1 (dual oxidase 1)
- VGF (VGF nerve growth factor inducible)

Further genes annotated to more specific terms (29):
SLC5A5 AHR ZFP36L1 CRTC1 WT1 ITPR2 AANAT CRHBP INPP5K CRTC3 RAPGEF2 KCNQ1 CFTR AQP9 PKD2 DMTN HCN2 RAP1B SLC26A3 AKAP6 AKAP9 HCN1 AQP8 CRTC2 HCN3
HCN4 RAPGEF3 IGFBP5 RAP1A
